Organism: Homo sapiens
Source: ChEA3 tissue library, osteoblast
Content: genes co-expressed with the factor in samples of this tissue

Co-expressed genes (300):
FRS2, TRIM13, CSNK1G3, RB1CC1, MIER1, USP45, WASHC4, SNX13, ZNF638, APPBP2, ZZZ3, MED13, RAB33B, ATAD2B, SHPRH, BRWD1, ZBTB41, PTPN4, DMXL1, USP34, TRAPPC8, PHF20L1, SPAST, FBXL4, MIB1,
ACAP2, FBXO25, VPS50, SKIC3, JMY, ZNF624, ZBTB10, ZMYM5, ZYG11B, ATM, DNAJB14, DYM, ZNF708, ZNF436, EPC1, ZNF570, UBR2, CAPN7, ZNF33A, ANKIB1, ARHGAP12, ATMIN, ZNF776, ZMYM2, SENP6,
RO60, BNIP2, ZNF148, XRN1, SETX, TMEM106B, DENND1B, ZBTB37, ZNF91, SIKE1, ARIH1, PIK3C2A, ZNF322, ZNF197, DCUN1D1, CHD9, HECTD1, BLTP1, GXYLT2, PTEN, SMAD4, ZNF780B, ATG2B, RESF1, RALGAPA1,
TDRD3, SNX14, OTULIN, ZNF623, RNF180, VPS13B, ZSCAN31, AGGF1, ANKRD26, NAA30, DCAF10, TBC1D12, ZNF800, DOP1A, TTC39B, SPG11, PPP1R2, MKLN1, TOGARAM1, ZMYM4, USP9X, LNX2, BMPR1A, SLC30A7, CUL5,
ZNF529, S100PBP, MICU3, RAP2A, CPLANE1, TNKS2, TRPM7, PTAR1, HMBOX1, ZNF652, ZSCAN23, SCYL3, ZBTB1, ZBTB11, RP11-113D6.10, VPS8, ZNF417, SMG1, ZFYVE16, TRIM33, LCA5, RP11-484L7.2, ZNF566, FBXO3, STAM2,
SEPSECS, TECRL, JMJD1C, ZCCHC7, MYO1E, EPS15, FAM151B, ELK4, ZNF181, ZXDB, MORC3, TRAPPC11, MYNN, TBL1XR1, ZNF81, THUMPD1, HELZ, N4BP2, DSE, CGGBP1, ANGEL2, BRD10, ZNF780A, MON2, CPSF2,
TAOK1, DENND4C, MAP2K4, FER, PIKFYVE, ZNF836, NCOA2, INO80D, KMT2C, UBE4A, CDH11, RANBP2, ATL3, ZBED6, BRAF, PALS2, COG3, KRABD5, BAZ2B, PDZD8, VPS54, KANSL1L, IARS1, HYCC2, RBMS3,
AC092881.1, ZNF252P, GPATCH2L, PYGO1, TET2, HIPK3, TBC1D32, MPDZ, FAM135A, ZNF573, DTD2, OXR1, RIMKLBP2, CEP85L, CDC42BPA, ZC3H11A, ANKRD36, BBS9, ZNF484, RNF217, AKAP9, RSPRY1, BCLAF3, DNAJC13, UBN2,
RBM12B, BEND6, RAB3GAP2, PLG, DENND4A, NHLRC2, ITCH, KIF27, ITSN2, CHIC1, CSPP1, ZNF772, PMS1, KIDINS220, ANKAR, CMTR2, N4BP2L2, ARL5A, RAB11FIP1P1, USP15, RICTOR, WDR7, RLIM, DCUN1D4, ZNF280D,
EPC2, TASOR, BACH1, CMTM6, SERAC1, TCP11L2, FAM185A, ZRANB1, SLFN5, LRIG2, LNPEP, PIK3CA, GPATCH2, ZNF221, ZNF12, GOLM2, PRKCI, CFAP97, RHOT1, COP1, TANK, HAPSTR1, NF1, B3GALNT2, NBAS,
ZBTB33, CEP350, PARGP1, MYO9A, HACE1, SEC31A, UBE2W, MSANTD4, BIRC6, ZNF615, TENT2, PCMTD1, ECPAS, PPP4R2, ZNF644, GCSAML, THADA, TNKS, ARHGEF12, ZNF737, ZNF260, ARFGEF1, TTC3, EFR3A, WDR5B,
HCFC2, PRDM5, DCAF17, HECA, VPS13C, ARB2A, TTC34, ZNF717, EFCAB13, TEX35, SBF2, VWA8, CSNK1A1, ADGB, NUFIP2, ZNF548, AC000367.1, FBXL3, SCAF11, GDAP2, ZNF140, TBC1D23, ZFYVE9, CASD1, POLK

Transcription factor: ATF2 (activating transcription factor 2)
